DYNC2I2 (Homo sapiens): relations recorded in MSigDB transcription factor motif sets

DYNC2I2 has its expression controlled by ELK1; GABPA; GABPB2; LEF1; SP1; YY1.